mammary gland involution
Rattus norvegicus, Gene Ontology annotations

The tissue remodeling that removes differentiated mammary epithelia during weaning.

Identifier: GO:0060056
Parent terms: is a tissue remodeling; part of mammary gland morphogenesis
Aspect: biological process
Evidence codes: IDA direct assay; IEP expression pattern; ISO sequence orthology

Genes annotated directly (10):
- Arg1 (arginase 1): involved in, IEP PMID:20110414
- Ccl2 (C-C motif chemokine ligand 2): involved in, IEP PMID:20110414
- Cp (ceruloplasmin): involved in, IEP PMID:28089327
- Elf3 (E74 like ETS transcription factor 3): involved in, ISO
- Erbb2 (erb-b2 receptor tyrosine kinase 2): involved in, IEP PMID:10653587
- Erbb3 (erb-b2 receptor tyrosine kinase 3): involved in, IEP PMID:10653587
- Fut1 (fucosyltransferase 1): involved in, IEP PMID:11445549
- Nfkb1 (nuclear factor kappa B subunit 1): involved in, ISO
- Sfrp4 (secreted frizzled-related protein 4): involved in, IEP PMID:9409757
- Stat5a (signal transducer and activator of transcription 5A): involved in, IDA PMID:16227201

Genes annotated directly: acts upstream of or within, ISO (4):
- Bsx (brain specific homeobox)
- Capn1 (calpain 1)
- Cav1 (caveolin 1)
- Igfbp5 (insulin-like growth factor binding protein 5)
